# positive regulation of lymphocyte proliferation

Organism: Rattus norvegicus
Source: Gene Ontology annotations
Aspect: biological process
Evidence codes: IEA electronic annotation; IMP mutant phenotype; ISO sequence orthology; ISS sequence or structural similarity

Any process that activates or increases the rate or extent of lymphocyte proliferation.

Genes annotated directly (10):
- Csf1r (colony stimulating factor 1 receptor): involved in, IMP PMID:18434589; IMP PMID:21519331
- Fgf10 (fibroblast growth factor 10): involved in, IEA; ISO
- Il12a (interleukin 12A): involved in, ISO
- Il12b (interleukin 12B): involved in, IEA; ISO
- Mpl (MPL proto-oncogene, thrombopoietin receptor): involved in, IMP PMID:10606160
- Myd88 (MYD88, innate immune signal transduction adaptor): acts upstream of or within, ISO
- Tac1 (tachykinin, precursor 1): involved in, IMP PMID:18621988
- Tacr1 (tachykinin receptor 1): involved in, IMP PMID:18621988
- Tlr4 (toll-like receptor 4): acts upstream of or within, ISO
- Zfp335 (zinc finger protein 335): involved in, ISS; ISO

Further genes annotated to more specific terms (144):
Cd28, RT1-A2, Ephb2, Il2ra, Adk, Il6, Cd40, Havcr2, Tnfsf13b, Selenok, Cd276, Cd38, Cd209d, RT1-DMb, Slc39a10, Chrnb2, Carmil2, Epo, RT1-CE16, Ccl5, Ppp3ca, Tgfbr2, Zp3, Nfatc2, Clcf1,
Blm, Itgal, Mir30b, Il1b, Shh, Cdkn1a, Prlr, Il23a, Il12rb2, Gpr183, Btnl2, Atad5, Il18, Btk, Bmi1, Card11, Ptpn22, Mef2c, Spta1, Irs2, Pycard, Cd3e, Cd80, Tirap, Cd40lg,
Xcl1, Bcl6, Mif, Hmgb1, Cd55, Il2, Cd320, Cd1d1, Ager, Tnfsf13, Il7, Ifng, Sash3, Nckap1l, Slamf1, Il1a, Ccr2, Mir21, Il12rb1, Igf2, Wnt3a, Igfbp2, Tfrc, Cd24, Spn,
Tnfrsf4, Slc7a1, Il21, Cd274, Hes1, Ccdc88b, Anxa1, Vav3, Nck2, Lgals5, Coro1a, Cd74, Aif1, Igf1, Efnb1, Lep, Irgm, Tyk2, Bcl2, Dnaja3, Jak3, Slc4a1, Vcam1, Il13, Dhps,
Cd6, Ripk2, Cd59b, Il23r, Tnfsf9, Ccl19, Zap70, Ptprc, RT1-Ha, Pdcd1lg2, Cd86, Rasal3, Jak2, Traf6, Tlr9, Tnfsf4, Il4, Peli1, Il6st, Gpam, Stat5b, Prkcq, Il5, Il15, Nck1,
Pnp, Nr5a2, Fcgr3a, Fadd, Tnfrsf13c, Cd81, Il13ra1, Cd4, Vtcn1, Stat5a, Ada, Cd46, Tcf3, Foxp3, Ticam1, Zp4, Flt3lg, Syk, Icoslg

Identifier: GO:0050671
Synonyms: up regulation of lymphocyte proliferation; up-regulation of lymphocyte proliferation; upregulation of lymphocyte proliferation
Parent terms: is a positive regulation of mononuclear cell proliferation; is a regulation of lymphocyte proliferation; is a positive regulation of lymphocyte activation
Regulates: positively regulates lymphocyte proliferation
Child terms with annotated genes: positive regulation of B cell proliferation (48); positive regulation of natural killer cell proliferation (11); positive regulation of T cell proliferation (111)
